Organism: Homo sapiens
Source: Harmonizome dataset InterPro Predicted Protein Domain Annotations
Set type: protein domain
Association: protein-protein domain associations by sequence similarity to domain signatures
Measurement: association by computational motif search

Genes (264):
MAPK11, PSKH2, AURKA, C8orf44-SGK3, MAST4, CDK6, MAPK8, SNRK, MAP2K5, TLK1, MAPK10, RPS6KA6, MYLK3, PAK6, TLK2, MAP3K3, TAOK3, MAP2K2, SIK2, AURKB, CDK4, CDK5, TAOK2, PSKH1, MAPKAPK2,
MKNK1, DCLK2, MAP4K1, ULK1, CDKL3, PRKCB, CAMK2D, PNCK, CDK16, CDK18, STK4, STK32C, MAST2, STK24, MYO3A, PAK2, TSSK1B, PRP4K, HIPK3, CAMKV, PRKD3, CAMK2B, MAP4K5, PRKCG, MYLK2,
GSK3B, GRK4, DAPK1, PDPK1, MARK3, SPEG, PRKCH, CDK2, STK39, MAPK3, PRKD2, MAPKAPK5, SGK1, NEK2, CIT, MAPK15, CAMK1, ULK2, PRKAA1, PIM2, SGK2, PAK3, GSK3A, SIK3, RPS6KA2,
PRKCZ, CDK19, NRK, PRKCE, STK32A, GRK7, CDK12, PAK4, MAP2K6, AKT3, MAPK7, TSSK4, NEK6, PRKCA, CDK11B, OXSR1, CDK14, CAMK4, NEK8, PRKG2, CDKL1, MAPK14, NEK10, MAP2K3, PRKG1,
CASK, NEK5, MAPK13, CAMK2G, MAP4K4, CLK2, WNK3, STK38L, CDK15, STK11, MAP3K19, DYRK4, CLK1, MYLK4, ULK3, GRK6, RPS6KB2, STK26, PKN2, DYRK3, HIPK2, MAST1, SBK1, CDK8, NUAK2,
GRK3, KALRN, MAK, NEK7, DYRK1B, PLK3, CDK7, NLK, TTN, CHUK, CDK9, TSSK3, MINK1, CDK17, PAK1, RPS6KA1, DYRK1A, RPS6KA3, MARK2, OBSCN, MAST3, NUAK1, PKN1, MARK4, NEK9,
CILK1, STK38, MELK, CDK10, STK10, CDK20, MYO3B, CDK3, MAPKAPK3, PRKAA2, CHEK2, PLK2, MKNK2, PKN3, HUNK, TRIO, STK3, CAMK2A, NEK4, CLK3, CSNK2A3, PAK5, CDKL5, MAP3K6, RPS6KA5,
AKT1, CAMKK2, DAPK2, RPS6KB1, MAP2K7, CDKL4, DCLK3, MAPK4, DMPK, STK25, PIM3, ROCK2, GRK1, BRSK2, PLK4, MAPK6, PIM1, STK17B, DAPK3, PHKG1, ROCK1, PHKG2, CDC42BPA, TSSK6, PRKACG,
CLK4, MAP3K2, MYLK, CDK13, PRKCQ, MAP3K15, MARK1, GRK2, TSSK2, CHEK1, MAP2K4, MAPK12, MAP3K5, CDK1, NEK3, STK32B, CSNK2A1, NIM1K, PRKACB, CDKL2, MOK, TTK, MAP4K3, HIPK4, DYRK2,
NEK1, CAMKK1, TNIK, PASK, MAP3K1, LOC102724428, NEK11, STK17A, SLK, AURKC, PRKACA, PRKCD, MAPK1, STK36, CDC42BPB, PRAG1, MAP4K2, STK33, LATS1, BRSK1, HIPK1, CDC42BPG, PLK1, GRK5, MAP2K1,
TAOK1, RPS6KA4, CAMK1D, CSNK2A2, AKT2, CAMK1G, LATS2, CDK11A, PRKCI, PRKX, MAPK9, MAP3K4, DCLK1, PRKD1

Gene set: Serine/threonine/dual specificity protein kinase, catalytic domain
Link: https://www.ebi.ac.uk/interpro/entry/IPR002290
